Organism: Rattus norvegicus
Source: Rat Genome Database disease ontology annotations
Evidence codes: IEP expression pattern; ISO sequence orthology

Genes annotated directly (73):
- Eya1 (EYA transcriptional coactivator and phosphatase 1): ISO from ClinVar PMID:25741868
- Stxbp1 (syntaxin binding protein 1): ISO from ClinVar PMID:18414213
- Asl (argininosuccinate lyase): ISO from ClinVar PMID:11747432
- Ndufaf8 (NADH:ubiquinone oxidoreductase complex assembly factor 8): ISO from ClinVar PMID:25741868
- Atp5po (ATP synthase peripheral stalk subunit OSCP): ISO from ClinVar PMID:25741868
- Pdgfra (platelet derived growth factor receptor alpha): IEP PMID:17519529
- Brca1 (BRCA1, DNA repair associated): ISO from ClinVar PMID:11102986
- Efl1 (elongation factor like GTPase 1): ISO from ClinVar PMID:25741868
- Greb1l (GREB1 like retinoic acid receptor coactivator): ISO from ClinVar PMID:25741868
- Gnb2 (G protein subunit beta 2): ISO from ClinVar PMID:25741868
- Pkd1 (polycystin 1, transient receptor potential channel interacting): ISO from ClinVar PMID:25741868
- Dync2h1 (dynein cytoplasmic 2 heavy chain 1): ISO from ClinVar PMID:25741868
- Pdgfb (platelet derived growth factor subunit B): IEP PMID:17519529
- Magel2 (MAGE family member L2): ISO from ClinVar PMID:25473036
- Gnas (GNAS complex locus): ISO from ClinVar PMID:21525160
- Usp11 (ubiquitin specific peptidase 11): ISO from ClinVar PMID:25741868
- Asxl3 (ASXL transcriptional regulator 3): ISO from ClinVar PMID:25741868
- Sh3bp4 (SH3-domain binding protein 4): ISO from ClinVar PMID:25741868
- Nav2 (neuron navigator 2): ISO from ClinVar PMID:25741868
- Npc1 (NPC intracellular cholesterol transporter 1): ISO from ClinVar PMID:10521290
- Tor1a (torsin family 1, member A): ISO from ClinVar PMID:25741868
- Gabbr2 (gamma-aminobutyric acid type B receptor subunit 2): ISO from ClinVar PMID:25741868
- Tmem67 (transmembrane protein 67): ISO from ClinVar PMID:19466712
- Son (SON DNA and RNA binding protein): ISO from ClinVar PMID:25741868
- Tgds (TDP-glucose 4,6-dehydratase): ISO from ClinVar PMID:25480037
- Tmem70 (transmembrane protein 70): ISO from ClinVar PMID:17576681
- Cc2d2a (coiled-coil and C2 domain containing 2A): ISO from ClinVar PMID:18950740
- Ace (angiotensin I converting enzyme): ISO from ClinVar PMID:25741868
- Ctnnb1 (catenin beta 1): ISO from ClinVar PMID:25741868
- Pkhd1 (PKHD1 ciliary IPT domain containing fibrocystin/polyductin): ISO from ClinVar PMID:25741868
- Dhcr7 (7-dehydrocholesterol reductase): ISO from ClinVar PMID:11241839
- Surf1 (SURF1, cytochrome c oxidase assembly factor): ISO from ClinVar PMID:10443880
- Actg2 (actin gamma 2, smooth muscle): ISO from ClinVar PMID:24676022
- Agtr1a (angiotensin II receptor, type 1a): ISO from ClinVar PMID:25741868
- Zmym2 (zinc finger MYM-type containing 2): ISO from ClinVar PMID:25741868
- Arid1b (AT-rich interaction domain 1B): ISO from ClinVar PMID:25741868
- Kcnq2 (potassium voltage-gated channel subfamily Q member 2): ISO from ClinVar PMID:25741868
- Map2k1 (mitogen activated protein kinase kinase 1): ISO from ClinVar PMID:25741868
- Pdgfa (platelet derived growth factor subunit A): IEP PMID:17519529
- Dnajb11 (DnaJ heat shock protein family (Hsp40) member B11): ISO from ClinVar PMID:25741868
- Tmem161b (transmembrane protein 161B): ISO from ClinVar PMID:36669111
- Nf1 (neurofibromin 1): ISO from ClinVar PMID:10677298
- Dok7 (docking protein 7): ISO from ClinVar PMID:25741868
- Mylk (myosin light chain kinase): ISO from ClinVar PMID:21055718
- Sacs (sacsin molecular chaperone): ISO from ClinVar PMID:18465152
- Fbn1 (fibrillin 1): ISO from ClinVar PMID:15161917
- Lmx1b (LIM homeobox transcription factor 1 beta): ISO from ClinVar PMID:25741868
- Gbe1 (1,4-alpha-glucan branching enzyme 1): ISO from ClinVar PMID:25741868
- Kmt2d (lysine methyltransferase 2D): ISO from ClinVar PMID:25741868
- Agt (angiotensinogen): ISO from ClinVar PMID:25741868
- Pkd2 (polycystin 2, transient receptor potential cation channel): ISO from ClinVar PMID:25741868
- Ebf3 (EBF transcription factor 3): ISO from ClinVar PMID:25741868
- Wdr45 (WD repeat domain 45): ISO from ClinVar PMID:23176820
- Pdpn (podoplanin): IEP PMID:11839536
- Usp9x (ubiquitin specific peptidase 9, X-linked): ISO from ClinVar PMID:25741868
- Ift172 (intraflagellar transport 172): ISO from ClinVar PMID:25741868
- Nipbl (NIPBL, cohesin loading factor): ISO from ClinVar PMID:15318302
- Polg (DNA polymerase gamma, catalytic subunit): ISO from ClinVar PMID:11555352
- Ugp2 (UDP-glucose pyrophosphorylase 2): ISO from ClinVar PMID:25741868
- Mkks (MKKS centrosomal shuttling protein): ISO from ClinVar PMID:11179009
- Alg1 (ALG1, chitobiosyldiphosphodolichol beta-mannosyltransferase): ISO from ClinVar PMID:25741868
- Acvrl1 (activin A receptor like type 1): ISO from ClinVar PMID:25741868
- Slc20a2 (solute carrier family 20 member 2): ISO from ClinVar PMID:23334463
- Rpl3l (ribosomal protein L3-like): ISO from ClinVar PMID:25741868
- Ift43 (intraflagellar transport 43): ISO from ClinVar PMID:21378380
- Inf2 (inverted formin 2): ISO from ClinVar PMID:25741868
- Pdgfrb (platelet derived growth factor receptor beta): IEP PMID:17519529
- Ddx3x (DEAD-box helicase 3, X-linked): ISO from ClinVar PMID:25741868
- Pla2g6 (phospholipase A2 group VI): ISO from ClinVar PMID:18414213
- Samd9 (sterile alpha motif domain containing 9): ISO from ClinVar PMID:25741868
- Plod2 (procollagen lysine, 2-oxoglutarate 5-dioxygenase 2): ISO from ClinVar PMID:25741868
- Trpm3 (transient receptor potential cation channel, subfamily M, member 3): ISO from ClinVar PMID:25741868
- Rad51 (RAD51 recombinase): ISO from ClinVar PMID:25741868

Genes annotated directly: ISO from ClinVar (10):
Med13l Hdac8 Lhx9 Exoc3l2 Tbce Scn2a Zbtb18 Foxf1 Unc79 Zbtb20

Disease: oligohydramnios
A placenta disease that is characterized by a deficiency of amniotic fluid sometimes resulting in an embryonic defect through adherence between embryo and amnion.
Identifier: DOID:12215
Synonyms: antepartum oligohydramnios; oligohydramnios - delivered
Parent terms: is a placenta disease; is a Pregnancy Complications
